# hsa-miR-339-5p

Organism: Homo sapiens
Source: DIANA-TarBase v9

Targets supported by CLASH (5):
- GRK3 (G protein-coupled receptor kinase 3)
- KIF6 (kinesin family member 6)
- SOX11 (SRY-box transcription factor 11)
- SUCLG1 (succinate-CoA ligase GDP/ADP-forming subunit alpha)
- SUPT16H (SPT16 homolog, facilitates chromatin remodeling subunit)

Targets supported by CLASH, PAR-CLIP (1):
- EEF1A1 (eukaryotic translation elongation factor 1 alpha 1)

Targets supported by CLASH, qCLASH (2):
- HNRNPA1 (heterogeneous nuclear ribonucleoprotein A1)
- ERO1A (endoplasmic reticulum oxidoreductase 1 alpha)

Targets supported by Chimeric fragments (4):
PQBP1 SMAD4 MATR3 DYRK2

Targets supported by Chimeric fragments, HITS-CLIP (1):
- RAB23 (RAB23, member RAS oncogene family)

Targets supported by Chimeric fragments, PAR-CLIP (1):
CNN3

Targets supported by HITS-CLIP (166):
ABCA2, ACADVL, ACO1, ADGRV1, AGPAT3, AKAP1, ANKRD13A, ANKRD27, ANKRD50, ANKRD52, ANO4, ARHGAP17, ARNT2, ATP2B4, BICRAL, BMAL1, BRINP3, CABYR, CADM4, CARF, CCNH, CCT7, CEP57, CHCHD7, CHD5,
CNTNAP1, CRABP1, CRTC3, CSTPP1, CTNNB1, DAG1, DCUN1D5, DDX42, DENND2B, DGKG, DIP2B, DIP2C, E2F4, EML5, EMX2, ENSG00000258728, ENSG00000285505, ENSG00000288894, EPHA4, EPM2AIP1, ESR1, ESYT1, FAAP100, FARSB, FAT4,
FBXW7, FGD5, FIBP, FLNB, FRS2, FUS, GABRG2, GPATCH8, GTF2I, H4C8, HEATR6, HERC1, HERC2, HERPUD1, HEXIM2, HMCN1, HMGB2, IGF2R, INA, ITGAV, JAK1, JMJD6, KCNA4, LAPTM5, LDLRAD4,
LIMD2, LRP1, LTAP1, LYPD3, LYST, MAP2K2, MATCAP2, MAZ, MFAP3L, MNAT1, MRPL24, MRPL38, N4BP2, NCKIPSD, NCOA3, NNAT, NTN1, NUP50, ONECUT2, P4HTM, PAG1, PCDH18, PDE4B, PEDS1-UBE2V1, PHF2,
PIK3CB, PJA2, PLXNA2, POLR3A, PPIL4, PRELP, PRMT9, PRRC2B, PUM2, QTMAN, RABAC1, RAPGEF1, RBFOX2, RBM5, RBM6, RCAN2, RDH11, RILPL1, RIMBP2, RNF214, S100A6, SBNO1, SCARB2, SERP1, SESN1,
SETBP1, SH3GL2, SIRT2, SLC25A1, SLC30A9, SLC35F6, SLC4A10, SMC1A, SORT1, SPAG7, SPAST, ST8SIA3, STAG1, SULF2, SYNRG, SYP, TBL1XR1, TECTA, TIA1, TMEM245, TPRG1L, TRERF1, TRIM45, TRUB2, TSR2,
TUBG1, TXNL1, UBR5, UQCC1, VCP, VEGFA, WDR47, WDR91, ZBTB11, ZBTB21, ZMIZ1, ZNF146, ZNF275, ZNF326, ZNF385B, ZNF462

Targets supported by HITS-CLIP, PAR-CLIP (25):
LARP1, MYO1C, HNRNPDL, BCL9L, HDLBP, NFIC, H4C5, FAT1, ARCN1, USP8, DCAF7, ZBTB43, BCL6, HNRNPF, HK1, TNRC6C, EIF1B, HIPK2, TSPAN17, DHX8, SPTBN1, DYNC1H1, KMT2A, IP6K2, ANKRD11

Targets supported by HITS-CLIP, PAR-CLIP, qCLASH (2):
DDX5, TCERG1

Targets supported by HITS-CLIP, qCLASH (2):
SPRED1 ACTR3

Targets supported by Luciferase Reporter Assay, Western Blot, qPCR (1):
- PTP4A1 (protein tyrosine phosphatase 4A1)

Targets supported by PAR-CLIP (792):
AARS1, AATF, ACP2, ACTB, ACTG1, ADGRL1, ADNP, ADRB1, AEBP2, AEN, AFAP1, AFF1, AGO1, AGO2, AIG1, AJUBA, AKAP12, AKAP9, AKIRIN1, ALKBH5, ANAPC5, ANKHD1-EIF4EBP3, ANKRD10, ANKRD17, ANKRD40,
ANKRD44, ANO9, ANP32A, ANP32E, ANXA1, ANXA11, ANXA2, AP1M1, API5, ARF6, ARHGAP35, ARHGDIA, ARHGEF1, ARHGEF11, ARID2, ARID4B, ARIH1, ARL1, ARL5B, ARMC9, ARPC2, ASB6, ASH1L, ASXL1, ATF6,
ATG13, ATG9A, ATL2, ATP13A1, ATP2B1, ATP5F1A, ATPAF1, ATXN1L, ATXN2L, ATXN7L3, AXL, B4GALNT4, BACH2, BAHCC1, BAMBI, BANF1, BASP1, BAX, BAZ1B, BAZ2A, BBIP1, BBOF1, BBX, BCAR3, BCL11B,
BCORL1, BIVM-ERCC5, BLTP3A, BMP2K, BOP1, BPTF, BRD3, BRD8, BSG, BTBD7, BTG2, BTG3, C19orf25, C9orf78, CABIN1, CACNA1H, CACUL1, CALD1, CALM2, CALR, CAMK2N1, CAMSAP3, CAP1, CAPN15, CAPZB,
CAST, CBFB, CBX6, CCAR1, CCDC57, CCDC86, CCND2, CCND3, CCNG2, CCNYL1, CCT5, CCT6A, CD44, CDC42BPA, CDC50A, CDK11B, CDK16, CDV3, CDYL, CELF1, CELF2, CENPF, CEP89, CERS2, CHD1,
CHD3, CHD4, CHD7, CHMP1A, CHMP4C, CHTOP, CIC, CIT, CIZ1, CLPB, CLTA, CLU, CLUH, CMIP, CMPK1, CNBP, CNN2, CNOT12, CNOT6, CNOT7, COA5, COL6A1, COMMD10, COMT, COPRS,
COPS2, COPZ1, COQ8A, COQ9, CPSF6, CREB1, CREBRF, CRK, CSMD1, CSNK1A1, CSNK1G1, CSPP1, CTDNEP1, CTNNA1, CYCS, CYFIP2, DAB2IP, DAP3, DAZAP1, DCUN1D1, DDX10, DDX21, DDX23, DDX54, DEK,
DESI1, DGCR8, DGKH, DHX15, DHX30, DHX38, DHX40, DIAPH1, DIPK2A, DIS3, DLG5, DMPK, DNAJA1, DNAJB14, DNAJB4, DNAJC7, DNMBP, DNTTIP1, DOCK6, DPF2, DSP, DST, DYRK1A, ECPAS, EDF1,
EEF1D, EFHD2, EFR3A, EID1, EIF1, EIF3A, EIF3C, EIF4A3, EIF4E2, EIF4G1, EIF4G2, EIF5A, ELF1, ELF3, ELOVL1, ENOPH1, ENSG00000284292, EP300, EP400, EPCAM, EPHA2, ERC1, EREG, ERI3, ERRFI1,
ESPL1, ESRRA, ETS1, EWSR1, F11R, FAM120A, FAM168B, FAM171A2, FAM193B, FAM53B, FAM89B, FASN, FBF1, FBXL18, FBXO28, FBXO41, FHIP2A, FIP1L1, FKBP4, FLOT1, FOSL2, FOXC1, FOXJ3, FUBP1, GALNT10,
GANAB, GAPDH, GBF1, GCN1, GFOD2, GIGYF1, GIGYF2, GIPC1, GLI2, GLRX3, GMIP, GNAI1, GNAI2, GNB4, GNL1, GOSR2, GOT2, GRB2, GTF2A1, GTF2F1, GTF3C1, GTPBP1, GTPBP6, H2BC5, H2BC7,
H3-3B, HCFC1, HDAC2, HDGFL2, HECTD1, HELZ, HIVEP2, HLA-C, HM13, HMGN1, HNRNPH3, HNRNPLL, HNRNPM, HNRNPUL1, HNRNPUL2, HOXA3, HOXB3, HOXD8, HSP90AB1, HUWE1, HYOU1, ICMT, IER5, ILF3, ILRUN,
IMPDH1, INCENP, INO80D, INPP4A, INPP5F, IRS1, IRX4, ISG15, ITGA3, ITGB4, ITPRIP, IVNS1ABP, IWS1, JKAMP, JPT1, JUNB, KAT6A, KCNH3, KCTD1, KDM3B, KDM7A, KHDC4, KHSRP, KIAA0232, KIF1C,
KIF3B, KLHDC10, KLHL29, KMT2D, KMT5C, KPNA2, KPNA6, KPNB1, KRI1, KRT19, LCOR, LHX4, LIN28B, LITAF, LMNA, LMNB2, LNPEP, LONP1, LRRC42, LSM14A, LSM4, LUC7L2, LYAR, M6PR, MACF1,
MAP1S, MAP3K10, MAP3K11, MAP3K13, MAP7D1, MAPK1, MAPRE1, MARCHF2, MARCHF9, MARF1, MARK3, MAST2, MBD2, MBTD1, MCM5, MDH1, MED13, MED13L, MEF2C, MEPCE, METAP2, MFAP1, MGRN1, MICAL3, MIDN,
MIER3, MIMS1, MINK1, MISP, MKI67, MMS19, MOV10, MPRIP, MRPS23, MRPS7, MTA2, MTRNR2L1, MTSS2, MVD, MXI1, MYBL1, MYC, MYCBP2, MYH9, MYO5A, NAA30, NACC1, NACC2, NADK2, NARS1,
NCAPH2, NCK1, NCLN, NCSTN, NDE1, NECTIN2, NELFCD, NFAT5, NFE2L1, NFIA, NIPBL, NISCH, NKRF, NOAZFP, NOC2L, NONO, NOP56, NOTCH2, NR2F1, NR2F2, NR6A1, NRXN3, NSD1, NSFL1C, NSRP1,
NTPCR, NUCB1, NUCLEOLIN, NUDC, NUFIP2, NUP153, NUP210, NUP58, OCLN, OTUD6B, OXR1, P4HB, PA2G4, PABPC1, PABPN1, PALLD, PALS1, PARP2, PBX2, PCBP1, PCYT1A, PDCD10, PDCL, PDZD8, PER1,
PEX3, PFDN2, PHAF1, PHF1, PHF12, PHF3, PI4K2A, PIK3R1, PIM1, PKM, PKMYT1, PKN3, PLCB3, PLD2, PLEC, PLEKHA1, PLEKHF2, PLEKHH3, PLOD3, PLS3, PLXNB2, PNISR, PNMA2, PNPT1, POFUT1,
POLD1, POLK, POLR2A, POLR3D, PPIF, PPM1F, PPM1G, PPP1CB, PPP1CC, PPP1R12B, PPP1R13L, PPP1R15A, PPP1R26, PPP2R1A, PPP2R2A, PPP6C, PRAG1, PRC1, PREPL, PRKAA1, PRKCSH, PRKDC, PRMT5, PRPF4, PRPF8,
PRR12, PRRC2A, PRSS8, PSAT1, PSENEN, PSMA4, PSMC4, PSMC5, PSMD2, PSME3IP1, PSPC1, PTBP1, PTK7, PTMA, PTPRG, PUM1, PURA, PURB, QARS1, QRICH1, QSER1, RAB10, RAB14, RAB1B, RAB25,
RAB35, RAB5C, RAB7A, RAC1, RACGAP1, RAD21, RAI1, RAN, RAP1B, RAPGEF2, RAPGEF6, RBBP4, RBBP7, RBM10, RBM14, RBM15B, RBM25, RBM26, RBM34, RC3H2, RCAN1, RCN2, RETREG2, REXO2, RFX7,
RGL2, RGP1, RHEB, RIMS3, RLF, RNF168, RNF19B, RNF20, RNF25, RNF34, RNF40, RORA, RPL11, RPL3, RPL38, RPL7A, RPRD2, RPS13, RPS6KA3, RPS9, RRP12, RSF1, RSRC2, RTCB, RTF2,
RTN3, RTN4, RTN4R, RUBCN, RUNX1, SAMD4A, SAP30L, SBNO2, SCAMP2, SCAMP3, SCAP, SCD, SCYL1, SEC24C, SELENOK, SELENOT, SERPINH1, SET, SETD1B, SETD2, SETD5, SETSIP, SF3B1, SF3B2, SFPQ,
SFT2D2, SH3PXD2A, SHKBP1, SHMT2, SIN3A, SKI, SLC16A3, SLC25A25, SLC39A14, SLC4A2, SLC6A9, SLC7A1, SLC9A1, SMARCA4, SMARCE1, SMG8, SMIM15, SMNDC1, SNIP1, SNRNP200, SNRNP70, SNRPD3, SNX8, SON, SOX4,
SP1, SP4, SPAG9, SPATS2, SPECC1L, SPEN, SPIRE1, SPRYD3, SPTAN1, SPTLC2, SRP54, SRRT, SSH1, SSRP1, STAM, STK4, STRN, STT3B, STX12, SUPT5H, SUPT6H, SURF6, SUZ12, SYPL1, SYT14,
TAF1, TAF13, TAF5L, TAF7, TANGO2, TAOK1, TAOK2, TBC1D12, TCF3, TCOF1, TCP1, TDP2, TEAD1, TEAD4, TECR, TET3, TFAP4, TGFB1, THRAP3, TIMM23B, TLE3, TLN1, TMC6, TMEM11, TMEM177,
TMEM265, TMEM63B, TMEM64, TMF1, TNFRSF10B, TNFRSF12A, TNIK, TNKS, TNRC18, TNRC6B, TOB2, TOMM5, TOP1, TOP1MT, TP53I11, TP53RK, TPR, TRA2B, TRAF7, TRIB1, TRIM26, TRIM36, TRIM69, TRIP10, TRIP12,
TRRAP, TRUB1, TSC2, TSC22D2, TTC17, TTI1, TTN, TUBA1C, TUBB, TUBGCP3, TUBGCP4, TUFM, TUT1, TWNK, TXNRD1, TYMS, U2AF2, UBA1, UBAP2L, UBC, UBE2I, UBE2Z, UBL4A, UBN1, UBP1,
UBQLN1, UBR4, UBR7, UBTF, UGDH, URB2, USP25, USPL1, UTP23, VAMP8, VAPA, VARS1, VCAN, VIRMA, WAC, WARS1, WASHC4, WBP11, WDR26, WDR33, WDR6, WDR74, WDR76, WTAP, XAB2,
XRCC3, XYLT2, YARS1, YEATS2, YEATS4, YIPF6, YTHDF1, YTHDF3, YWHAZ, ZBED1, ZBED4, ZBTB10, ZBTB34, ZBTB4, ZC3H13, ZC3H4, ZC3H7B, ZC3HAV1, ZCCHC10, ZCCHC9, ZDHHC5, ZDHHC8, ZER1, ZFAND5, ZFHX3,
ZFHX4, ZFPM1, ZFX, ZFYVE26, ZGPAT, ZKSCAN1, ZNF143, ZNF207, ZNF232, ZNF281, ZNF292, ZNF367, ZNF503, ZNF561, ZNF598, ZNF805, ZSWIM6

Targets supported by PAR-CLIP, qCLASH (14):
COPB2, ARL6IP1, FLNA, MT-ND1, MED12, SF1, RPL8, THBS1, KDM2A, SF3B3, COPA, MKNK2, MANF, HSPA9

Targets supported by qCLASH (86):
- ENSG00000262660
- MT-ND4 (mitochondrially encoded NADH dehydrogenase 4)
- AFMID (arylformamidase)
- VPS39 (VPS39 subunit of HOPS complex)
- GTPBP10 (GTP binding protein 10)
- NHLRC2 (NHL repeat containing 2)
- NFIX (nuclear factor I X)
- LRP8 (LDL receptor related protein 8)
- GOLGA4 (golgin A4)
- TNS1 (tensin 1)
- GSTM4 (glutathione S-transferase mu 4)
- GOT1 (glutamic-oxaloacetic transaminase 1)
- GAK (cyclin G associated kinase)
- EAF1 (ELL associated factor 1)
- SND1 (staphylococcal nuclease and tudor domain containing 1)
- PIGO (phosphatidylinositol glycan anchor biosynthesis class O)
- EMD (emerin)
- ARPC4 (actin related protein 2/3 complex subunit 4)
- ZFAND3 (zinc finger AN1-type containing 3)
- ZPR1 (ZPR1 zinc finger)
- HIC1 (HIC ZBTB transcriptional repressor 1)
- PRPF19 (pre-mRNA processing factor 19)
- FNBP1 (formin binding protein 1)
- GPT2 (glutamic--pyruvic transaminase 2)
- RAB20 (RAB20, member RAS oncogene family)
- EXOSC10 (exosome component 10)
- WNK1 (WNK lysine deficient protein kinase 1)
- CCDC97 (coiled-coil domain containing 97)
- SUMO2 (small ubiquitin like modifier 2)
- SWAP70 (switching B cell complex subunit SWAP70)
- IKBIP (IKBKB interacting protein)
- PLPBP (pyridoxal phosphate binding protein)
- EIF3CL (eukaryotic translation initiation factor 3 subunit C like)
- EIF3K (eukaryotic translation initiation factor 3 subunit K)
- TTYH3 (tweety family member 3)
- WEE1 (WEE1 G2 checkpoint kinase)
- NUAK2 (NUAK family kinase 2)
- GADD45GIP1 (GADD45G interacting protein 1)
- CINP (cyclin dependent kinase 2 interacting protein)
- RGS16 (regulator of G protein signaling 16)
- KAT2B (lysine acetyltransferase 2B)
- UBA3 (ubiquitin like modifier activating enzyme 3)
- MRPL52 (mitochondrial ribosomal protein L52)
- RANBP3 (RAN binding protein 3)
- PCDHGB5 (protocadherin gamma subfamily B, 5)
- PHKB (phosphorylase kinase regulatory subunit beta)
- CHCHD3 (coiled-coil-helix-coiled-coil-helix domain containing 3)
- RTL8B (retrotransposon Gag like 8B)
- TSR1 (TSR1 ribosome maturation factor)
- AKAP10 (A-kinase anchoring protein 10)
- SF3B4 (splicing factor 3b subunit 4)
- FDXR (ferredoxin reductase)
- GALNT7 (polypeptide N-acetylgalactosaminyltransferase 7)
- STK24 (serine/threonine kinase 24)
- MICOS13 (mitochondrial contact site and cristae organizing system subunit 13)
- TRPC4AP (transient receptor potential cation channel subfamily C member 4 associated protein)
- UBQLN4 (ubiquilin 4)
- IL11 (interleukin 11)
- ARHGAP32 (Rho GTPase activating protein 32)
- PSMD11 (proteasome 26S subunit, non-ATPase 11)
- MTCL1 (microtubule crosslinking factor 1)
- VAT1L (vesicle amine transport 1 like)
- BRAF (B-Raf proto-oncogene, serine/threonine kinase)
- TLE1 (TLE family member 1, transcriptional corepressor)
- FHOD3 (formin homology 2 domain containing 3)
- RBM33 (RNA binding motif protein 33)
- MT-CO3 (mitochondrially encoded cytochrome c oxidase III)
- NHERF1 (NHERF family PDZ scaffold protein 1)
- MT-CO1 (mitochondrially encoded cytochrome c oxidase I)
- PERP (p53 apoptosis effector related to PMP22)
- TAGLN3 (transgelin 3)
- YLPM1 (YLP motif containing 1)
- NF1 (neurofibromin 1)
- ENSG00000285238
- SLC11A2 (solute carrier family 11 member 2)
- MT-ATP6 (mitochondrially encoded ATP synthase 6)
- AKR1B1 (aldo-keto reductase family 1 member B)
- DDX46 (DEAD-box helicase 46)
- TMEM256-PLSCR3 (TMEM256-PLSCR3 readthrough (NMD candidate))
- RPUSD3 (RNA pseudouridine synthase D3)
- SEC16A (SEC16 homolog A, endoplasmic reticulum export factor)
- SMPD4 (sphingomyelin phosphodiesterase 4)
- MRPS5 (mitochondrial ribosomal protein S5)
- TJP1 (tight junction protein 1)
- VMA12 (vacuolar ATPase assembly factor VMA12)
- DUSP5 (dual specificity phosphatase 5)
